DG(22:4(7Z,10Z,13Z,16Z)/22:4(7Z,10Z,13Z,16Z)/0:0)
Homo sapiens, Harmonizome dataset HMDB Metabolites of Enzymes

Link: http://www.hmdb.ca/metabolites/HMDB07698
Set type: metabolite
Association: protein-metabolite associations by manual literature curation
Measurement: association by literature curation

Genes (120):
AWAT1 PLCD4 PNPLA3 PRKCZ PGS1 PLCB2 TRPC6 UNC13A RAPGEF2 CHN2 PLPP2 RASGRP1 PRKCQ DGKA MOGAT1 CDC42BPB SGMS2 TRPC3 CDIPT LIPC KSR2 MOGAT2 CHPT1 PDZD8 PLCD3
PLEKHM1P1 CDC42BPG PRKCG CDS1 ROCK1 SGMS1 GAL3ST1 ARAF MYO9A TRPC7 DGKK MYO9B MOGAT3 RAF1 PLCH1 DGAT1 RASGRP2 ARHGEF2 RASSF5 DGKB PRKCI PRKCB SNTG1 UNC13C AKAP13
ROCK2 DGKG PRKCA DGKZ PNLIP PLCG2 STAC CHN1 VAV1 PLCH2 CDC42BPA PLCZ1 RASGRP3 PLCE1 PRKD1 DAGLA DAGLB DGKH PLEKHM1 PCYT1A PNLIPRP1 RACGAP1 GMIP AWAT2 BRAF
TNS2 PITPNM1 CDS2 RASGRP4 DGAT2L6 PRKD3 PRKCH PNLIPRP3 PLCB3 STAC3 ARHGAP45 PLPP3 STAC2 DGKI PRKCD CEL PLCB4 ARHGAP29 PLCG1 LIPE LIPF PNLIPRP2 UNC13B PRKCE VAV2
AGK PLEKHM3 ARHGEF28 RASSF1 PLCD1 PLCB1 KSR1 LPL DGKE LIPG PLPP1 DEF8 DGKQ PNPLA4 CIT PNPLA2 PRKD2 DGKD VAV3 DGAT2
